Pastinachus sephen: curated Gene Ontology annotations
Source: UniProt-GOA
Evidence codes: ISS sequence or structural similarity

mitochondrial inner membrane (cellular component, GO:0005743)
- mt-cyb (Cytochrome b): located in, ISS
